Organism: Rattus norvegicus
Source: Gene Ontology annotations
Aspect: biological process
Evidence codes: IEA electronic annotation; ISO sequence orthology; ISS sequence or structural similarity

Genes annotated directly (2):
- Mettl18 (methyltransferase 18, RPL3 N3(tau)-histidine): involved in, ISS; ISO
- Zfp574 (zinc finger protein 574): involved in, ISS; IEA; ISO

Genes annotated directly: involved in, IEA; ISO (4):
Cinp, Afg2a, Afg2b, Airim

Further genes annotated to more specific terms (5):
Cdkn2a, Kat2b, Pten, Rbm10, Usp16

GO term: regulation of ribosome biogenesis
Any process that modulates the rate, frequency or extent of ribosome biogenesis. Ribosome biogenesis is the cellular process that results in the biosynthesis of constituent macromolecules, assembly, and arrangement of constituent parts of ribosome subunits.
Identifier: GO:0090069
Parent terms: is a regulation of cellular component biogenesis
Regulates: regulates ribosome biogenesis
Child terms with annotated genes: positive regulation of ribosome biogenesis (1); negative regulation of ribosome biogenesis (4)
